# H3K9me3 H1 Derived Mesenchymal Stem Cells

Organism: Homo sapiens
Source: Enrichr library Epigenomics Roadmap HM ChIP-seq
Set type: genes marked by a histone modification in a cell type, from ChIP-seq
Resource: http://www.roadmapepigenomics.org/

Genes (369):
OR5M11, MIR124-1, PCDHB3, ROBO3, RSPO4, KRTAP10-11, AVPR1A, XYLT1, FAM90A23, NR2E1, OR2T5, OR4D5, ELAVL4, PRDM14, ADRA1A, SYT13, NOS3, FAM90A10, GHSR, REG3A, FAAH, UCN, TMEM225, ZIC3, CWH43,
C2CD4D, PIK3R5, MAP7D2, PDE12, CEACAM5, HLF, ZFP3, FERD3L, KIR3DL1, MAFB, KIR2DS2, LTF, ESYT3, PTGER3, FAM90A1, GPR26, PSG6, PHOX2B, KRTAP6-2, NPFFR1, SGPP2, OR8U8, DTX1, OR5D14, UGT1A4,
HTR1A, HOXD10, GP2, KIR2DL4, OR9G1, DEGS2, TTBK1, ZPBP2, FAM90A22, OR4C6, ACOT12, DGKG, EMX2, CTSG, EPHX3, POM121L2, MYO1H, ACSM4, CPEB1, ZFR2, DMRTA2, CCNA1, MIR127, NTSR2, OR2M3,
SHE, STMN2, ACTRT2, OR1A2, LMX1A, SPRR2A, CDK5R2, PCDHB13, ZNF506, KRTAP11-1, FAM90A17, CEACAM6, LY86, EPHX2, GABRG3, OR10H3, KRTAP6-3, MIR485, NLRP4, ZNRF4, FAM90A14, NKX6-2, KRTAP10-9, SLFN12, MIR494,
GSX2, PRDM7, DRC11, FLG2, MRGPRD, FAM90A24, REEP1, GPR158, TMEM200C, NPBWR1, ELAVL3, ZNF679, KRTAP10-5, FAM90A18, TNFRSF8, SDR42E1, CYP2E1, FRMPD1, OR6K6, BAAT, GSC2, ZNF239, PIP, SIX6, HCRTR2,
KLHL35, LAIR2, ASB2, OR2T4, BANF2, SCTR, UGT1A3, BSX, KRTAP6-1, KIR2DL5A, CBR1, KRTAP24-1, OR2T29, LCE6A, RTBDN, DEFB128, LRG1, KIR2DS4, KIR3DL2, OR8K1, ZNF486, FLT3, OR4C3, LYPD5, OR2M5,
PITX2, KIR2DS3, FAM90A5, FAM90A13, PCSK1, KY, KRTAP10-10, VGLL2, TOX2, MAP6, ASCL1, PITX1, HOXD3, PCDHGB5, PCDHA13, ZNF595, FBXO41, SPRR2D, SLC6A11, HCN1, IL36B, FAM90A2P, OR10H4, POU4F3, TRAK1,
CNPY1, GPR141, KIAA1217, OR5AR1, PSG3, GJB6, RPA2, ZNF718, PRSS55, FAM90A9, IL36G, KRTAP10-3, LCE1C, MIR431, PSG8, KIR3DP1, URB1, FAM90A27P, KIR3DS1, CDX2, LCE1B, CMA1, OR2M7, ICAM5, KRTAP10-1,
ADAM6, CLDN17, GLDN, SLIT3, KIR2DL3, TNK1, LAIR1, PDE4A, NCAN, KIR2DS1, SLC13A5, TAS1R2, SPAG6, KIR2DS5, NAT8, LRIF1, KIR2DL2, CLEC14A, TBC1D30, NEFH, ONECUT2, LHX9, OR1A1, KRTAP10-12, AKR1D1,
GRIN1, SPRR2E, PSG9, GRM7, SPHKAP, SLC6A4, OR8U1, KIR3DL3, FAM90A26, AGBL4, UGT1A5, JAKMIP1, DCC, PDE8B, SOX17, POM121L12, RASL11B, ZNF490, APCDD1, ZNF90, ADAMTS17, SPRR2G, KIR2DL1, ITGA9, SIRPD,
USP9Y, PCDHB8, FAM90A8, FAM90A15, DRD2, ARHGAP39, ZNF117, SIRPB1, ADCYAP1, KRTAP10-8, NKX2-6, FEZF2, HAND1, CEACAM1, FCN2, PCDHGB2, KCNV1, ZNF722, RAB37, OR8U9, CYP4F3, OR8D4, ZNF735, NAT8B, PRDM9,
MYOD1, CSF2RA, TFCP2, SPACA7, DMRT2, OR2M2, HS3ST2, ZNF708, SPRR2F, SLC6A7, ART1, ZNF726, ARHGAP8, RAMP3, ZNF728, SIGLEC5, REG3G, SERPINA12, HEYL, KIR2DL5B, POMC, MIR668, MYO5B, LCE1E, SLC32A1,
FAM90A19, CYP19A1, ADRA2B, SSTR1, PCDHGB8P, OR5J2, SPRR2B, CEACAM7, LYZL4, CCDC166, SLC7A14, NODAL, KRTAP10-4, FOXF2, FCN1, MAL, SLC6A5, KRTAP10-2, UCP1, CXCL14, ZNF732, ELFN1, SOX14, LILRA5, DLX3,
ANO2, PCDHA1, GIMAP4, PRSS38, FAM90A20, PAX8, HPSE2, MRAP2, TFAP2A, KRTAP10-6, SERPINA10, DRD5, GSX1, SIRPG, OR7A2P, OLIG2, PSG7, HMGB4, ITGB2, PSG1, FAM90A16, OR5P2, FAM90A12, MIR433, HK1,
TARM1, MIR1179, PIGR, SLFN12L, GPR6, IAH1, FABP6, ESRRG, PCP4L1, CADPS, KCNA3, SIGLEC14, PRLHR, ZNF716, PSG4, FAM90A7, OR3A4P, KIR2DP1, FOXB2
